Childhood asthma
Homo sapiens, Enrichr library DisGeNET

Set type: genes associated with a disease
Resource: https://www.disgenet.org

Genes (126):
- ABO (ABO, alpha 1-3-N-acetylgalactosaminyltransferase and alpha 1-3-galactosyltransferase)
- ACE (angiotensin I converting enzyme)
- ACSL3 (acyl-CoA synthetase long chain family member 3)
- ADAM33 (ADAM metallopeptidase domain 33)
- ADCY2 (adenylate cyclase 2)
- ADCYAP1R1 (ADCYAP receptor type I)
- ADH1C (alcohol dehydrogenase 1C (class I), gamma polypeptide)
- ADRB2 (adrenoceptor beta 2)
- ALOX5 (arachidonate 5-lipoxygenase)
- ANXA2 (annexin A2)
- AREG (amphiregulin)
- ARG1 (arginase 1)
- ARG2 (arginase 2)
- ARHGEF5 (Rho guanine nucleotide exchange factor 5)
- ATG5 (autophagy related 5)
- ATG7 (autophagy related 7)
- ATP5F1A (ATP synthase F1 subunit alpha)
- ATPAF1 (ATP synthase mitochondrial F1 complex assembly factor 1)
- BDNF (brain derived neurotrophic factor)
- CAMP (cathelicidin antimicrobial peptide)
- CCL11 (C-C motif chemokine ligand 11)
- CCL5 (C-C motif chemokine ligand 5)
- CD14 (CD14 molecule)
- CDH1 (cadherin 1)
- CDHR3 (cadherin related family member 3)
- CFTR (CF transmembrane conductance regulator)
- CHI3L1 (chitinase 3 like 1)
- CHIA (chitinase acidic)
- CHIT1 (chitinase 1)
- CRHR1 (corticotropin releasing hormone receptor 1)
- CRHR2 (corticotropin releasing hormone receptor 2)
- CRYZ (crystallin zeta)
- CYP11A1 (cytochrome P450 family 11 subfamily A member 1)
- CYP2R1 (cytochrome P450 family 2 subfamily R member 1)
- DEFB1 (defensin beta 1)
- DENND1B (DENN domain containing 1B)
- DPP10 (dipeptidyl peptidase like 10)
- EDN1 (endothelin 1)
- ELAVL2 (ELAV like RNA binding protein 2)
- EPHX1 (epoxide hydrolase 1)
- FCER2 (Fc epsilon receptor II)
- FEV (FEV transcription factor, ETS family member)
- FLG (filaggrin)
- GC (GC vitamin D binding protein)
- GSDMA (gasdermin A)
- GSDMB (gasdermin B)
- GSTK1 (glutathione S-transferase kappa 1)
- GSTM1 (glutathione S-transferase mu 1)
- GSTM2 (glutathione S-transferase mu 2)
- GSTP1 (glutathione S-transferase pi 1)
- GSTT1 (glutathione S-transferase theta 1)
- HAVCR1 (hepatitis A virus cellular receptor 1)
- HAVCR2 (hepatitis A virus cellular receptor 2)
- HLA-DRB1 (major histocompatibility complex, class II, DR beta 1)
- HLX (H2.0 like homeobox)
- HMGB1 (high mobility group box 1)
- HPGDS (hematopoietic prostaglandin D synthase)
- ICAM1 (intercellular adhesion molecule 1)
- IFNG (interferon gamma)
- IGHE (immunoglobulin heavy constant epsilon)
- IGHG1 (immunoglobulin heavy constant gamma 1 (G1m marker))
- IGHG2 (immunoglobulin heavy constant gamma 2 (G2m marker))
- IGHG3 (immunoglobulin heavy constant gamma 3 (G3m marker))
- IL10 (interleukin 10)
- IL12B (interleukin 12B)
- IL13 (interleukin 13)
- IL17A (interleukin 17A)
- IL18R1 (interleukin 18 receptor 1)
- IL1RN (interleukin 1 receptor antagonist)
- IL37 (interleukin 37)
- IL4 (interleukin 4)
- IL4R (interleukin 4 receptor)
- IL5 (interleukin 5)
- IL6 (interleukin 6)
- IL9 (interleukin 9)
- IPO13 (importin 13)
- IRF1 (interferon regulatory factor 1)
- KIF3A (kinesin family member 3A)
- KNG1 (kininogen 1)
- LTA (lymphotoxin alpha)
- LTA4H (leukotriene A4 hydrolase)
- MBL2 (mannose binding lectin 2)
- MIR21 (microRNA 21)
- MIR3162 (microRNA 3162)
- MMP12 (matrix metallopeptidase 12)
- MMP9 (matrix metallopeptidase 9)
- MTHFR (methylenetetrahydrofolate reductase)
- MUC22 (mucin 22)
- MYB (MYB proto-oncogene, transcription factor)
- NFKBIA (NFKB inhibitor alpha)
- NPSR1 (neuropeptide S receptor 1)
- NQO1 (NAD(P)H quinone dehydrogenase 1)
- ORM1 (orosomucoid 1)
- ORMDL3 (ORMDL sphingolipid biosynthesis regulator 3)
- PC (pyruvate carboxylase)
- PCDH1 (protocadherin 1)
- PDCD4 (programmed cell death 4)
- PDGFRA (platelet derived growth factor receptor alpha)
- PPARG (peroxisome proliferator activated receptor gamma)
- RBM45 (RNA binding motif protein 45)
- RUNX1 (RUNX family transcription factor 1)
- RYR2 (ryanodine receptor 2)
- SCGB1A1 (secretoglobin family 1A member 1)
- SCGB3A2 (secretoglobin family 3A member 2)
- SERPINE2 (serpin family E member 2)
- SFTPD (surfactant protein D)
- SLCO6A1 (solute carrier organic anion transporter family member 6A1)
- SMAD3 (SMAD family member 3)
- SPINK5 (serine peptidase inhibitor Kazal type 5)
- STS (steroid sulfatase)
- TBX21 (T-box transcription factor 21)
- TET1 (tet methylcytosine dioxygenase 1)
- TGFB1 (transforming growth factor beta 1)
- TIMELESS (timeless circadian regulator)
- TIMP1 (TIMP metallopeptidase inhibitor 1)
- TLE4 (TLE family member 4, transcriptional corepressor)
- TLR2 (toll like receptor 2)
- TLR4 (toll like receptor 4)
- TNF (tumor necrosis factor)
- TRPA1 (transient receptor potential cation channel subfamily A member 1)
- TRPV1 (transient receptor potential cation channel subfamily V member 1)
- TRPV4 (transient receptor potential cation channel subfamily V member 4)
- TSLP (thymic stromal lymphopoietin)
- VDR (vitamin D receptor)
- VEGFA (vascular endothelial growth factor A)
- ZNF432 (zinc finger protein 432)
